Joubert syndrome 25
Homo sapiens, Rat Genome Database disease ontology annotations

A Joubert syndrome characterized by delayed psychomotor development, oculomotor apraxia, and molar tooth sign on brain MRI that has material basis in homozygous or compound heterozygous mutation in the CEP104 gene on chromosome 1p36.

Identifier: DOID:0110994
Synonyms: JBTS25
Parent terms: is a Joubert syndrome
Evidence codes: IAGP association of genotype and phenotype

Genes annotated directly (1):
- CEP104 (centrosomal protein 104): IAGP from ClinVar; IAGP from OMIM; IAGP from ClinVar PMID:16199547; 4 more
